Organism: Macaca mulatta
Source: Gene Ontology annotations
Aspect: biological process
Evidence codes: IEA electronic annotation; ISS sequence or structural similarity

Genes annotated directly (1):
- SOX9 (SRY-box transcription factor 9): involved in, ISS

Genes annotated directly: involved in, IEA (19):
- ACVR1 (activin A receptor type 1)
- ACVR2A (activin A receptor type 2A)
- ACVRL1 (activin A receptor like type 1)
- ADAMTS12 (ADAM metallopeptidase with thrombospondin type 1 motif 12)
- ADAMTS7 (ADAM metallopeptidase with thrombospondin type 1 motif 7)
- BMP2 (bone morphogenetic protein 2)
- BMP4 (bone morphogenetic protein 4)
- BMP6 (bone morphogenetic protein 6)
- BMP7 (bone morphogenetic protein 7)
- BMPR1A (bone morphogenetic protein receptor type 1A)
- BMPR1B (bone morphogenetic protein receptor type 1B)
- BMPR2 (bone morphogenetic protein receptor type 2)
- DLX1 (distal-less homeobox 1)
- GDF2 (growth differentiation factor 2)
- HEYL (hes related family bHLH transcription factor with YRPW motif like)
- HJV (hemojuvelin BMP co-receptor)
- SFRP1 (secreted frizzled related protein 1)
- TMEM100 (transmembrane protein 100)
- VSTM2A (V-set and transmembrane domain containing 2A)

Further genes annotated to more specific terms (43):
- ACVR2B (activin A receptor type 2B)
- AMHR2 (anti-Mullerian hormone receptor type 2)
- ATF2 (activating transcription factor 2)
- BMP10 (bone morphogenetic protein 10)
- BMP5 (bone morphogenetic protein 5)
- BMP8B (bone morphogenetic protein 8b)
- BMPER (BMP binding endothelial regulator)
- CHRD (chordin)
- DDX5 (DEAD-box helicase 5)
- DLX3 (distal-less homeobox 3)
- DLX5 (distal-less homeobox 5)
- GDF1 (growth differentiation factor 1)
- GDF3 (growth differentiation factor 3)
- GDF5 (growth differentiation factor 5)
- GDF6 (growth differentiation factor 6)
- GDF7 (growth differentiation factor 7)
- HFE (homeostatic iron regulator)
- HIVEP1 (HIVEP zinc finger 1)
- LOC697008 (pyrroline-5-carboxylate reductase 2 pseudogene)
- LOC699676
- LOC718677 (bone morphogenetic protein 8B)
- MAPK3 (mitogen-activated protein kinase 3)
- MEGF8 (multiple EGF like domains 8)
- NFIA (nuclear factor I A)
- NOG (noggin)
- PDCD4 (programmed cell death 4)
- RGMA (repulsive guidance molecule BMP co-receptor a)
- RGMB (repulsive guidance molecule BMP co-receptor b)
- SACK1G (scaffolding CK1 anchoring protein G)
- SCUBE1 (signal peptide, CUB domain and EGF like domain containing 1)
- SCUBE2 (signal peptide, CUB domain and EGF like domain containing 2)
- SCUBE3 (signal peptide, CUB domain and EGF like domain containing 3)
- SLC39A5 (solute carrier family 39 member 5)
- SMAD1 (SMAD family member 1)
- SMAD4 (SMAD family member 4)
- SMAD5 (SMAD family member 5)
- SMAD6 (SMAD family member 6)
- SMAD9 (SMAD family member 9)
- SMURF1 (SMAD specific E3 ubiquitin protein ligase 1)
- TGFBR3 (transforming growth factor beta receptor 3)
- TMEM119 (transmembrane protein 119)
- USP15 (ubiquitin specific peptidase 15)
- USP9X (ubiquitin specific peptidase 9 X-linked)

GO term: cellular response to BMP stimulus
Any process that results in a change in state or activity of a cell (in terms of movement, secretion, enzyme production, gene expression, etc.) as a result of a bone morphogenetic protein (BMP) stimulus.
Identifier: GO:0071773
Synonyms: cellular response to bone morphogenetic protein stimulus
Parent terms: is a cellular response to growth factor stimulus; is a response to BMP
Child terms with annotated genes: BMP signaling pathway (56)
